# Glycerolipid metabolism

Organism: Caenorhabditis elegans
Source: WormEnrichr library KEGG 2019
Set type: genes taking part in a curated pathway

Genes (32):
- C13B9.2 (glycerate kinase type-2 family protein)
- plpp-1.1 (Phosphatidic acid phosphatase type 2/haloperoxidase domain-containing protein)
- mboa-2 (O-acyltransferase;diacylglycerol O-acyltransferase)
- acl-4 (Phospholipid/glycerol acyltransferase domain-containing protein)
- dgk-3 (putative diacylglycerol kinase 3)
- acl-9 (Phospholipid/glycerol acyltransferase domain-containing protein)
- acl-2 (1-acylglycerol-3-phosphate O-acyltransferase;Putative 1-acyl-sn-glycerol-3-phosphate acyltransferase acl-2)
- alh-2 (Aldehyde dehydrogenase domain-containing protein)
- alh-11 (Aldehyde dehydrogenase domain-containing protein)
- alh-4 (Aldehyde dehydrogenase)
- K07B1.4 (Acyltransferase)
- Y39G8B.1 (NADP-dependent oxidoreductase domain-containing protein)
- dgk-1 (Diacylglycerol kinase)
- acl-11 (Phospholipid/glycerol acyltransferase domain-containing protein)
- W02H5.8 (Triokinase/FMN cyclase)
- lpin-1 (LNS2/PITP domain-containing protein)
- alh-1 (Aldehyde dehydrogenase domain-containing protein;aldehyde dehydrogenase (NAD(+)))
- alh-12 (Aldehyde dehydrogenase domain-containing protein)
- R11F4.1 (putative glycerol kinase)
- alh-9 (Putative aldehyde dehydrogenase family 7 member A1 homolog)
- dgtr-1 (Acyltransferase)
- dgk-4 (Diacylglycerol kinase)
- acl-1 (Putative 1-acyl-sn-glycerol-3-phosphate acyltransferase acl-1)
- F52C9.3 (uncharacterized protein)
- dgk-5 (Diacylglycerol kinase;Putative diacylglycerol kinase K06A1.6)
- mboa-3 (MBOAT family protein)
- acl-6 (Phospholipid/glycerol acyltransferase domain-containing protein;putative glycerol-3-phosphate acyltransferase, mitochondrial)
- acl-8 (Phospholipid/glycerol acyltransferase domain-containing protein)
- mboa-4 (Membrane Bound O-Acyl transferase, MBOAT)
- alh-5 (Aldehyde dehydrogenase)
- dgk-2 (DAGKc domain-containing protein;Diacylglycerol kinase)
- acl-5 (Phospholipid/glycerol acyltransferase domain-containing protein)
